FAM133A (Homo sapiens): relations recorded in MSigDB transcription factor motif sets

FAM133A has its expression controlled by FOXF2; GFI1; NF1.